Organism: Saccharomyces cerevisiae S288C
Source: Gene Ontology annotations
Aspect: molecular function
Evidence codes: IEA electronic annotation

Genes annotated directly (1):
- FMS1: enables, IEA

GO term: spermine oxidase activity
Catalysis of the reaction: H2O + O2 + spermine = 3-aminopropanal + H2O2 + spermidine. Weak activity with N(1)-acetylspermine. The Arabidopsis thaliana enzyme converts norspermine to norspermidine.
Identifier: GO:0052901
Parent terms: is a polyamine oxidase activity
